Set: PMC8254283-13072 2021 406 MOESM2 ESM.xlsx-CRAPome Analysis MUT-DOT1L prox-Mapped Gene Symbol DOT1L
Species: Homo sapiens
Database: Enrichr library Rummagene transcription factors
Study: PMC8254283
Set type: gene sets mined from supplementary tables of open-access papers
Resource: https://rummagene.com/

Genes (109):
- HSP90AB3P (heat shock protein 90 alpha family class B member 3, pseudogene)
- HNRNPCL1 (heterogeneous nuclear ribonucleoprotein C like 1)
- HNRNPDL (heterogeneous nuclear ribonucleoprotein D like)
- NUP205 (nucleoporin 205)
- CRKL (CRK like proto-oncogene, adaptor protein)
- MATR3 (matrin 3)
- H2AC12 (H2A clustered histone 12)
- FUS (FUS DNA/RNA binding protein)
- RAN (RAN, member RAS oncogene family)
- HNRNPCL2 (heterogeneous nuclear ribonucleoprotein C like 2)
- KHSRP (KH-type splicing regulatory protein)
- TOP2A (DNA topoisomerase II alpha)
- SFPQ (splicing factor proline and glutamine rich)
- RUVBL1 (RuvB like AAA ATPase 1)
- RPL4 (ribosomal protein L4)
- XRN2 (5'-3' exoribonuclease 2)
- XRCC6 (X-ray repair cross complementing 6)
- HNRNPCL4 (heterogeneous nuclear ribonucleoprotein C like 4)
- YWHAE (tyrosine 3-monooxygenase/tryptophan 5-monooxygenase activation protein epsilon)
- FUBP1 (far upstream element binding protein 1)
- MYH9 (myosin heavy chain 9)
- NOP56 (NOP56 ribonucleoprotein)
- NOP2 (NOP2 nucleolar protein)
- HSP90AB1 (heat shock protein 90 alpha family class B member 1)
- NONO (non-POU domain containing octamer binding)
- GAR1 (GAR1 ribonucleoprotein)
- ATP5F1B (ATP synthase F1 subunit beta)
- SNRPB (small nuclear ribonucleoprotein polypeptides B and B1)
- VDAC1 (voltage dependent anion channel 1)
- SNRPD1 (small nuclear ribonucleoprotein D1 polypeptide)
- NOP58 (NOP58 ribonucleoprotein)
- ILF2 (interleukin enhancer binding factor 2)
- EZR (ezrin)
- SRP14 (signal recognition particle 14)
- DDX21 (DExD-box helicase 21)
- RPL3 (ribosomal protein L3)
- LMNB1 (lamin B1)
- CKB (creatine kinase B)
- PHB1 (prohibitin 1)
- MLLT6 (MLLT6, PHD finger containing)
- RPS15A (ribosomal protein S15a)
- FEN1 (flap structure-specific endonuclease 1)
- HSP90AA1 (heat shock protein 90 alpha family class A member 1)
- MIF (macrophage migration inhibitory factor)
- H1-10 (H1.10 linker histone)
- HSPA8 (heat shock protein family A (Hsp70) member 8)
- ALDOA (aldolase, fructose-bisphosphate A)
- HNRNPH3 (heterogeneous nuclear ribonucleoprotein H3)
- NUMA1 (nuclear mitotic apparatus protein 1)
- EIF4A3 (eukaryotic translation initiation factor 4A3)
- PRPF31 (pre-mRNA processing factor 31)
- MCM6 (minichromosome maintenance complex component 6)
- RALY (RALY heterogeneous nuclear ribonucleoprotein)
- SF3B1 (splicing factor 3b subunit 1)
- RPL27 (ribosomal protein L27)
- U2AF2 (U2 small nuclear RNA auxiliary factor 2)
- HNRNPC (heterogeneous nuclear ribonucleoprotein C)
- DHX9 (DExH-box helicase 9)
- PRPF19 (pre-mRNA processing factor 19)
- HNRNPA0 (heterogeneous nuclear ribonucleoprotein A0)
- HSP90AA4P (heat shock protein 90 alpha family class A member 4, pseudogene)
- HSPA9 (heat shock protein family A (Hsp70) member 9)
- PHB2 (prohibitin 2)
- XRCC5 (X-ray repair cross complementing 5)
- NUP93 (nucleoporin 93)
- CCT4 (chaperonin containing TCP1 subunit 4)
- RPL22 (ribosomal protein L22)
- SNRNP70 (small nuclear ribonucleoprotein U1 subunit 70)
- ZBTB33 (zinc finger and BTB domain containing 33)
- HNRNPUL2 (heterogeneous nuclear ribonucleoprotein U like 2)
- H1-0 (H1.0 linker histone)
- RPL7 (ribosomal protein L7)
- SF3B3 (splicing factor 3b subunit 3)
- DKC1 (dyskerin pseudouridine synthase 1)
- SRSF6 (serine and arginine rich splicing factor 6)
- SMARCA5 (SNF2 related chromatin remodeling ATPase 5)
- EEF1G (eukaryotic translation elongation factor 1 gamma)
- SNRPD3 (small nuclear ribonucleoprotein D3 polypeptide)
- CHD4 (chromodomain helicase DNA binding protein 4)
- GTF2I (general transcription factor IIi)
- KPNA2 (karyopherin subunit alpha 2)
- PCNA (proliferating cell nuclear antigen)
- SCML2 (Scm polycomb group protein like 2)
- KPNB1 (karyopherin subunit beta 1)
- MTA2 (metastasis associated 1 family member 2)
- HNRNPD (heterogeneous nuclear ribonucleoprotein D)
- SYNCRIP (synaptotagmin binding cytoplasmic RNA interacting protein)
- SRSF3 (serine and arginine rich splicing factor 3)
- TPR (translocated promoter region, nuclear basket protein)
- ILF3 (interleukin enhancer binding factor 3)
- RPL10A (ribosomal protein L10a)
- EEF1D (eukaryotic translation elongation factor 1 delta)
- MSH2 (mutS homolog 2)
- TRIM28 (tripartite motif containing 28)
- FLNA (filamin A)
- CCT8 (chaperonin containing TCP1 subunit 8)
- PPP1CC (protein phosphatase 1 catalytic subunit gamma)
- MCM7 (minichromosome maintenance complex component 7)
- TARDBP (TAR DNA binding protein)
- WDR43 (WD repeat domain 43)
- DOT1L (DOT1 like histone lysine methyltransferase)
- DHX15 (DEAH-box helicase 15)
- PPIB (peptidylprolyl isomerase B)
- HNRNPA3 (heterogeneous nuclear ribonucleoprotein A3)
- MRE11 (MRE11 double strand break repair nuclease)
- RANBP2 (RAN binding protein 2)
- ATF1 (activating transcription factor 1)
- H2BC26 (H2B clustered histone 26)
- VIM (vimentin)
